Pathway: PID_IL2_PI3K_PATHWAY
Species: Rattus norvegicus
Database: MSigDB C2, Enrichment Map gene sets
Note: members projected from human orthologs

Genes (30):
- Akt1 (AKT serine/threonine kinase 1)
- Bcl2 (BCL2, apoptosis regulator)
- Bcl2l1 (Bcl2-like 1)
- E2f1 (E2F transcription factor 1)
- Eif3a (eukaryotic translation initiation factor 3, subunit A)
- Foxo3 (forkhead box O3)
- Gab2 (GRB2-associated binding protein 2)
- Grb2 (growth factor receptor bound protein 2)
- Hsp90aa1 (heat shock protein 90 alpha family class A member 1)
- Il2 (interleukin 2)
- Il2ra (interleukin 2 receptor subunit alpha)
- Il2rg (interleukin 2 receptor subunit gamma)
- Jak1 (Janus kinase 1)
- Jak3 (Janus kinase 3)
- Lck (LCK proto-oncogene, Src family tyrosine kinase)
- Mtor (mechanistic target of rapamycin kinase)
- Myc (MYC proto-oncogene, bHLH transcription factor)
- Nfkb1 (nuclear factor kappa B subunit 1)
- Pik3r1 (phosphoinositide-3-kinase regulatory subunit 1)
- Prkcz (protein kinase C, zeta)
- Ptpn11 (protein tyrosine phosphatase, non-receptor type 11)
- Rac1 (Rac family small GTPase 1)
- Rela (RELA proto-oncogene, NF-kB subunit)
- Rps6 (ribosomal protein S6)
- Sgms1 (sphingomyelin synthase 1)
- Shc1 (SHC adaptor protein 1)
- Smpd1 (sphingomyelin phosphodiesterase 1)
- Sos1 (SOS Ras/Rac guanine nucleotide exchange factor 1)
- Tert (telomerase reverse transcriptase)
- Ugcg (UDP-glucose ceramide glucosyltransferase)
